Organism: Homo sapiens
Source: Enrichr library Rummagene transcription factors
Set type: gene sets mined from supplementary tables of open-access papers
Resource: https://rummagene.com/

Genes (17):
ADGRG4, ALDH1L2, COL20A1, DGKB, GDF5, GLP1R, HEBP2, MOV10, OSR2, OXTR, PARP14, PSAP, RIC3, SLIT1, SYNPR, TRHDE, TUB

Gene set: PMC3950952-154946.f1.pdf-6-MYBL1 MYBL1
Study: PMC3950952
